Organism: Xenopus laevis
Source: Gene Ontology annotations
Aspect: biological process
Evidence codes: IEA electronic annotation

Genes annotated directly: acts upstream of or within, IEA (4):
abcd2.S, abcd1.S, abcd1.L, abcd2.L

Further genes annotated to more specific terms (9):
- elovl1.S (ELOVL fatty acid elongase 1 S homeolog)
- elovl2.L (ELOVL fatty acid elongase 2 L homeolog)
- elovl2.S (ELOVL fatty acid elongase 2 S homeolog)
- elovl5.L (ELOVL fatty acid elongase 5 L homeolog)
- elovl5.S (ELOVL fatty acid elongase 5 S homeolog)
- elovl7.S (ELOVL fatty acid elongase 7 S homeolog)
- elovl4.S (ELOVL fatty acid elongase 4 S homeolog)
- elovl1.L (ELOVL fatty acid elongase 1 L homeolog)
- elovl7.L (ELOVL fatty acid elongase 7 L homeolog)

GO term: very long-chain fatty acid metabolic process
The chemical reactions and pathways involving a very long-chain fatty acid. A very long-chain fatty acid has an aliphatic tail containing more than 22 carbons.
Identifier: GO:0000038
Synonyms: very long chain fatty acid metabolic process; very-long-chain fatty acid metabolic process; very-long-chain fatty acid metabolism
Parent terms: is a fatty acid metabolic process
Child terms with annotated genes: very long-chain fatty acid biosynthetic process (9)
